Kinase: AKT3 (AKT serine/threonine kinase 3)
Species: Homo sapiens
Database: KEA3, PIPs library
Content: binding partners predicted by PIPs

Interacting proteins (13):
- TYK2 (tyrosine kinase 2)
- HDAC1 (histone deacetylase 1)
- PARD6A (par-6 family cell polarity regulator alpha)
- CGA (glycoprotein hormones, alpha polypeptide)
- SGK2 (serum/glucocorticoid regulated kinase 2)
- GRIK2 (glutamate ionotropic receptor kainate type subunit 2)
- SGK3 (serum/glucocorticoid regulated kinase family member 3)
- PRKCE (protein kinase C epsilon)
- SSRP1 (structure specific recognition protein 1)
- HDAC2 (histone deacetylase 2)
- CSNK2B (casein kinase 2 beta)
- DLG1 (discs large MAGUK scaffold protein 1)
- DDX5 (DEAD-box helicase 5)
